# Epithelial generated pre-granulosa(EPG) cell, Fetal ovary

Organism: Mus musculus
Source: CellMarker 2.0
Tissue: Fetal ovary
Condition: normal

Marker genes (8):
- Apoc1 (apolipoprotein C-I): experiment (PMID 32759216)
- Bace2 (beta-site APP-cleaving enzyme 2): experiment (PMID 32759216)
- Cst8 (cystatin 8 (cystatin-related epididymal spermatogenic)): experiment (PMID 32759216)
- Folr1 (folate receptor alpha): experiment (PMID 32759216)
- Gng13 (guanine nucleotide binding protein (G protein), gamma 13): experiment (PMID 32759216)
- Gpc3 (glypican 3): experiment (PMID 32759216)
- Hmcn1 (hemicentin 1): experiment (PMID 32759216)
- Lgr5 (leucine rich repeat containing G protein coupled receptor 5): experiment (PMID 32759216)

Papers: Two distinct pathways of pregranulosa cell differentiation support follicle formation in the mouse ovary. Proceedings of the National Academy of Sciences of the United States of America 2020 (PMID 32759216)
